B cell activation involved in immune response
Macaca mulatta, Gene Ontology annotations

The change in morphology and behavior of a mature or immature B cell during an immune response, resulting from exposure to a mitogen, cytokine, chemokine, cellular ligand, or an antigen for which it is specific.

Identifier: GO:0002312
Parent terms: is a lymphocyte activation involved in immune response; is a B cell activation
Child terms with annotated genes: mature B cell differentiation involved in immune response (18); B cell proliferation involved in immune response (3); isotype switching (7)
Aspect: biological process
Evidence codes: IBA biological aspect of ancestor; IEA electronic annotation

Genes annotated directly (1):
- IFNB1 (interferon beta 1): involved in, IBA; IEA

Genes annotated directly: involved in, IBA (11):
- GPR183 (G protein-coupled receptor 183)
- IFNA10 (interferon, alpha 10)
- IFNA13 (interferon, alpha 13)
- IFNK (interferon kappa)
- LOC106995851 (interferon alpha-6)
- LOC694631 (interferon alpha-1/13)
- LOC709755 (interferon alpha-8)
- LOC710487 (interferon alpha-14)
- LOC710568 (interferon alpha-4-like)
- LOC710751 (interferon alpha-4-like)
- LOC711329 (interferon omega-1)

Further genes annotated to more specific terms (26):
- ADAM10 (ADAM metallopeptidase domain 10)
- BATF (basic leucine zipper ATF-like transcription factor)
- CD180 (CD180 molecule)
- CD19 (CD19 molecule)
- CD40LG (CD40 ligand)
- CDH17 (cadherin 17)
- DLL1 (delta like canonical Notch ligand 1)
- DOCK10 (dedicator of cytokinesis 10)
- EXOSC3 (exosome component 3)
- GAPT (GRB2 binding adaptor protein, transmembrane)
- IL21 (interleukin 21)
- IL40 (interleukin 40)
- IRF8 (interferon regulatory factor 8)
- LFNG (LFNG O-fucosylpeptide 3-beta-N-acetylglucosaminyltransferase)
- MFNG (MFNG O-fucosylpeptide 3-beta-N-acetylglucosaminyltransferase)
- NBN (nibrin)
- NOTCH2 (notch receptor 2)
- NXPE3 (neurexophilin and PC-esterase domain family member 3)
- PCYT1A (phosphate cytidylyltransferase 1A, choline)
- PHF14 (PHD finger protein 14)
- POU2AF1 (POU class 2 homeobox associating factor 1)
- PTK2B (protein tyrosine kinase 2 beta)
- SANBR (SANT and BTB domain regulator of CSR)
- SPI1 (Spi-1 proto-oncogene)
- ST3GAL1 (ST3 beta-galactoside alpha-2,3-sialyltransferase 1)
- TAOK3 (TAO kinase 3)
